magnesium ion binding
Arabidopsis thaliana, Gene Ontology annotations

Binding to a magnesium (Mg) ion.

Identifier: GO:0000287
Synonyms: magnesium binding; Mg binding
Parent terms: is a metal ion binding
Aspect: molecular function
Evidence codes: IBA biological aspect of ancestor; IDA direct assay; IEA electronic annotation; ISS sequence or structural similarity

Genes annotated directly (26):
- TPS04 (terpene synthase 04): enables, IEA; IBA
- AT3G17410 (Protein kinase superfamily protein): enables, IDA PMID:29928509
- PKp3 (plastidial pyruvate kinase 3): enables, IDA PMID:17557808; IEA
- FMN/FHY (riboflavin kinase/FMN hydrolase): enables, IDA PMID:16183635
- AT4G39280 (phenylalanyl-tRNA synthetase, putative / phenylalanine-tRNA ligase): enables, ISS
- ARGAH1 (arginase): enables, IDA PMID:32754173
- MK (mevalonate kinase): enables, ISS
- DUT1 (DUTP-PYROPHOSPHATASE-LIKE 1): enables, IDA PMID:17565183; IEA; IBA
- PKP-ALPHA (Pyruvate kinase family protein): enables, IDA PMID:17557808; IEA
- HA3 (H[+]-ATPase 3): enables, IDA PMID:8300635; IEA
- LAP2 (Cytosol aminopeptidase family protein): enables, ISS PMID:24914976
- TAP38 (thylakoid-associated phosphatase 38): enables, IDA PMID:25888588
- DCP2 (decapping 2): enables, IDA PMID:18025047
- AT4G30910 (Cytosol aminopeptidase family protein): enables, ISS PMID:24914976
- PSP (3-phosphoserine phosphatase): enables, ISS; IBA
- HA2 (H[+]-ATPase 2): enables, IDA PMID:8300635; IEA
- IAMT1 (IAA carboxylmethyltransferase 1): enables, IDA PMID:18162595
- PKP-BETA1 (plastidic pyruvate kinase beta subunit 1): enables, IDA PMID:17557808; IEA
- GLB1 (nitrogen regulatory P-II-like protein): enables, IDA PMID:17913711
- AT1G72550 (tRNA synthetase beta subunit family protein): enables, IEA; ISS
- GSH2 (glutathione synthetase 2): enables, ISS
- GA2 (Terpenoid cyclases/Protein prenyltransferases superfamily protein): enables, IEA; IBA
- SRG3 (senescence-related gene 3): enables, IDA PMID:21323773
- GA1 (Terpenoid cyclases/Protein prenyltransferases superfamily protein): enables, IDA PMID:17384166; IBA
- AT4G14240 (CBS domain protein with a domain protein (DUF21)): enables, IDA PMID:35976788
- HA1 (H[+]-ATPase 1): enables, IDA PMID:8300635

Genes annotated directly: enables, IEA (123):
rbcL, AT3G29190, IMD1, PPa2, AT5G44630, AT3G55650, TPS21, PRS3, ALA3, AT3G29410, AT1G68710, psaB, AT2G02765, AT3G49160, cICDH, SPP1, PGM2, ACA.l, AT3G25400, ALA1, AT3G25960, PGM, psaA, RHL2, AT1G54280,
TPS03, ADSS, IDH-VI, IMD2, ALA2, AT3G32030, PPa3, AT4G20210, AT5G48110, CSR1, AT2G23230, BIO1, AT1G78010, AT2G38680, EMB269, AT3G27870, SPP2, AT1G66020, AT3G14490, AT3G11470, AT5G56350, AT3G04050, AT2G44530, AT2G07732, AT4G33770,
AT3G52990, AtMg00280, AT3G29110, AT5G17380, TPS13, AT2G37140, AT1G07615, ATP-PRT1, AT3G14540, ATP-PRT2, AT1G10300, TPS10, AT3G58610, AT1G17500, AT1G26130, AT1G48820, AT5G11480, AT4G26390, AT1G33750, AT2G35390, AT3G55810, PRS2, AT3G24030, LOS2, ITPK1,
AT4G20200, AT2G35840, AT5G58370, AT4G08170, AT2G42910, IMD3, AT2G20420, AT1G72700, AT3G54270, AT3G14520, PDC2, PPa5, AT1G56050, AT5G63680, AT2G31580, AT5G26680, ENO1, AT5G08570, TPS14, AT3G25610, AT4G33070, TS1, AT3G25810, AT4G39970, PPa6,
ICDH, PGM3, AT1G48800, AT2G36580, PPa4, IDH-V, TPS12, AT5G14590, AT3G48420, AT4G20230, AT5G57960, AT1G31950, AT3G13900, ITPK4, AT2G32320, PDC3, AT5G01320, AT1G70080, rpoC1, PPa1, AT5G53850, TPS-CIN, ENOC

Genes annotated directly: enables, IBA (4):
HGPT, KPHMT1, PANB2, SR
